KCNJ2 (Homo sapiens): relations recorded in MSigDB transcription factor motif sets

KCNJ2 has its expression controlled by AR; ATF4; CEBPA; CEBPB; CREB1; ESR1; FOXA1; FOXF2; LEF1; MEF2A; MSX1; MYOD1; NR6A1; OR5I1; REPIN1; RFX1; SP1; TAL1; TCF12; TCF3; TCF4; TFAP4; ZEB1.